Organism: Mus musculus
Source: PTMsigDB
Category: kinase substrate sites curated by PhosphoSitePlus

Substrates and sites (2):
- Igf1r (insulin-like growth factor I receptor): Y974; Y981; Y1167; Y1163; Y1352; Y1168
- Crk (Crk proto-oncogene, adaptor protein): Y221

Kinase: IGF1R/Igf1r
